valproic acid pharmacokinetics pathway
Homo sapiens, Rat Genome Database Pathway Ontology annotations

The pathway of processing - absorption, distribution, metabolism or elimination - of valproic acid, a drug used as a mood-stabilizing and for the treatment of epilepsy. Genetic variations can result in changes in the availability of the drug.

Identifier: PW:0001452
Parent terms: is a valproic acid drug pathway
Evidence codes: EXP inferred from experiment

Genes annotated directly: EXP from SMPDB (11):
- ACADSB (acyl-CoA dehydrogenase short/branched chain)
- ACSM1 (acyl-CoA synthetase medium chain family member 1)
- CYP2A6 (cytochrome P450 family 2 subfamily A member 6)
- CYP2B6 (cytochrome P450 family 2 subfamily B member 6)
- CYP2C9 (cytochrome P450 family 2 subfamily C member 9)
- EHHADH (enoyl-CoA hydratase and 3-hydroxyacyl CoA dehydrogenase)
- HADHA (hydroxyacyl-CoA dehydrogenase trifunctional multienzyme complex subunit alpha)
- HADHB (hydroxyacyl-CoA dehydrogenase trifunctional multienzyme complex subunit beta)
- HSD17B10 (hydroxysteroid 17-beta dehydrogenase 10)
- IVD (isovaleryl-CoA dehydrogenase)
- UGT1A3 (UDP glucuronosyltransferase family 1 member A3)
